Organism: Homo sapiens
Source: GenCC gene-disease validity submissions

Genes (1):
- PAX9 (paired box 9): definitive (autosomal dominant, ClinGen) PMID:9732271 PMID:10615120; strong (autosomal dominant, Labcorp Genetics (formerly Invitae)) PMID:10615120 PMID:11827258; definitive (autosomal dominant, G2P); strong (autosomal dominant, PanelApp Australia) PMID:10615120 PMID:16479262

Disease: tooth agenesis, selective, 3
Identifier: MONDO:0011477
